CMSS1 (Homo sapiens): relations recorded in curated interaction databases

CMSS1 interacts with ACSBG2 (IntAct/BioGRID) [PMID 28514442, 33961781]; ACTR3B (BioGRID) [PMID 33961781]; AGO2 (IntAct) [PMID 17932509]; AGPAT3 (BioGRID) [PMID 33961781]; AHR (BioGRID) [PMID 33961781]; ANKRD49 (BioGRID) [PMID 33961781]; ATP5PB (BioGRID) [PMID 33961781]; BBS1 (BioGRID) [PMID 33961781]; CAND1 (IntAct/BioGRID) [PMID 21145461]; CBX8 (IntAct/BioGRID) [PMID 26496610]; CCM2 (BioGRID) [PMID 33961781]; DAXX (BioGRID) [PMID 33961781]; DDRGK1 (BioGRID) [PMID 32807901]; DOK4 (BioGRID) [PMID 33961781]; E2F4 (BioGRID) [PMID 35253629]; EFTUD2 (BioGRID) [PMID 28515276]; EGFR (BioGRID) [PMID 24797263]; ESR1 (IntAct/BioGRID) [PMID 31527615]; FCGRT (BioGRID) [PMID 33961781]; FGFBP1 (BioGRID) [PMID 33961781]; FOXA1 (BioGRID) [PMID 27926873]; FOXI2 (IntAct/BioGRID) [PMID 25609649]; FOXL2 (IntAct/BioGRID) [PMID 25609649]; FOXS1 (IntAct/BioGRID) [PMID 25609649]; FTL (BioGRID) [PMID 33961781].
CMSS1 interacts with FZR1 (BioGRID) [PMID 33306668]; GSTK1 (IntAct) [PMID 17353931]; GYG1 (IntAct/BioGRID) [PMID 21988832]; H1-4 (IntAct/BioGRID) [PMID 28514442, 33961781]; H1-5 (BioGRID) [PMID 33961781]; H1-6 (IntAct/BioGRID) [PMID 28514442, 33961781]; H1-7 (BioGRID) [PMID 33961781]; H2AC11 (BioGRID) [PMID 33961781]; H2AC13 (BioGRID) [PMID 33961781]; H2AC15 (BioGRID) [PMID 33961781]; H2AC16 (BioGRID) [PMID 33961781]; H2AC17 (BioGRID) [PMID 33961781]; HDLBP (BioGRID) [PMID 36244648]; HES4 (IntAct) [PMID 20195357]; HNF4A (BIND) [PMID 14988562]; HTR6 (IntAct/BioGRID) [PMID 28298427]; JUN (IntAct) [PMID 25609649]; KIAA0408 (BioGRID) [PMID 33961781]; KRR1 (BioGRID) [PMID 33961781]; LARP7 (BioGRID) [PMID 33961781]; LIN28A (BioGRID) [PMID 33961781]; LIN28B (BioGRID) [PMID 33961781]; LLPH (BioGRID) [PMID 33961781]; LMBR1L (BioGRID) [PMID 31073040]; LNX1 (BioGRID) [PMID 29121065].
CMSS1 interacts with LUC7L2 (BioGRID) [PMID 33961781]; MAFB (BioGRID) [PMID 31822558]; MAGEA9 (BioGRID) [PMID 33961781]; MAGEA9B (BioGRID) [PMID 33961781]; MAGEB2 (BioGRID) [PMID 33961781]; MAPRE1 (BioGRID) [PMID 35271311]; MDM2 (IntAct/BioGRID) [PMID 26186194, 28514442]; MED17 (BioGRID) [PMID 33961781]; MED19 (IntAct) [PMID 15175163]; MED29 (IntAct) [PMID 15175163]; MILR1 (BioGRID) [PMID 33961781]; MME (IntAct) [PMID 23289620]; MRGBP (BioGRID) [PMID 26186194]; MYBBP1A (BioGRID) [PMID 33961781]; MYC (BioGRID) [PMID 29467282, 35013218, 36424410]; MYCN (BioGRID) [PMID 35013218]; NEIL1 (BioGRID) [PMID 33961781]; NES (IntAct/BioGRID) [PMID 26496610]; NPM1 (BioGRID) [PMID 35271311]; NR3C1 (BioGRID) [PMID 31182584]; OBSL1 (BioGRID) [PMID 31343991]; PACSIN1 (BioGRID) [PMID 33961781]; PBXIP1 (BioGRID) [PMID 33961781]; PCDH7 (IntAct/BioGRID) [PMID 26186194, 28514442, 33961781]; PEX19 (IntAct/BioGRID) [PMID 26186194, 28514442, 33961781].
CMSS1 interacts with PHKA2 (BioGRID) [PMID 33961781]; PIPSL (BioGRID) [PMID 33961781]; PLEKHA4 (BioGRID) [PMID 31091453]; PRC1 (BioGRID) [PMID 31586073]; PRKCSH (BioGRID) [PMID 33961781]; PRR3 (BioGRID) [PMID 33961781]; PSME3 (BioGRID) [PMID 26186194]; PTP4A1 (BioGRID) [PMID 27432908]; RAF1 (BioGRID) [PMID 36244648]; RARA (BioGRID) [PMID 35271311]; RBMS2 (BioGRID) [PMID 33961781]; RC3H1 (BioGRID) [PMID 30209976]; REG3A (BioGRID) [PMID 33961781]; REXO4 (BioGRID) [PMID 33961781]; RPL10 (IntAct/BioGRID) [PMID 26496610]; RPL23A (BioGRID) [PMID 33961781]; RPL26 (BioGRID) [PMID 33961781]; RPL31 (BioGRID) [PMID 34079125]; RPS13 (BioGRID) [PMID 33961781]; RPS16 (BioGRID) [PMID 33961781]; RPS19 (BioGRID) [PMID 33961781]; RPS6 (BioGRID) [PMID 33961781, 34079125]; RPS9 (BioGRID) [PMID 33961781]; RSL1D1 (BioGRID) [PMID 33961781]; S1PR1 (IntAct/BioGRID) [PMID 21988832].
CMSS1 interacts with SART3 (IntAct/BioGRID) [PMID 19615732]; SKA3 (BioGRID) [PMID 33106477]; SLC34A2 (BioGRID) [PMID 33961781]; SMAD4 (BioGRID) [PMID 33961781]; SNRNP70 (BioGRID) [PMID 29802200]; SOX2 (BioGRID) [PMID 34732716]; SPANXN3 (IntAct/BioGRID) [PMID 26186194, 28514442, 33961781]; SRSF5 (BioGRID) [PMID 33961781]; SURF6 (BioGRID) [PMID 33961781]; TAX1BP1 (BioGRID) [PMID 33545068]; TRIM25 (BioGRID) [PMID 29117863]; TRIM67 (BioGRID) [PMID 36215168]; UBE2O (BioGRID) [PMID 36273042]; UFL1 (BioGRID) [PMID 32807901]; UNC45A (BioGRID) [PMID 33961781]; UTP23 (BioGRID) [PMID 33961781]; WFS1 (IntAct) [PMID 32814053]; YBX1 (BioGRID) [PMID 33961781]; YBX2 (BioGRID) [PMID 33961781]; ZBTB2 (BioGRID) [PMID 33301849, 33961781]; ZC3H18 (BioGRID) [PMID 29298432]; ZIC2 (BioGRID) [PMID 33961781]; ZIM2 (BioGRID) [PMID 33961781]; ZNF346 (BioGRID) [PMID 33961781]; ZNF444 (BioGRID) [PMID 33961781].
CMSS1 interacts with ZRANB1 (BioGRID) [PMID 35944360].